microRNA set: ACBD5
Species: Homo sapiens
Database: miEAA, NPInter mature

microRNAs (41):
hsa-miR-1178-3p, hsa-miR-1207-3p, hsa-miR-1285-3p, hsa-miR-1321, hsa-miR-145-3p, hsa-miR-199a-3p, hsa-miR-199b-3p, hsa-miR-202-3p, hsa-miR-205-3p, hsa-miR-2054, hsa-miR-21-3p, hsa-miR-2110, hsa-miR-302b-3p, hsa-miR-30a-3p, hsa-miR-30b-3p, hsa-miR-30c-1-3p, hsa-miR-30d-3p, hsa-miR-30e-3p, hsa-miR-3126-3p, hsa-miR-3129-5p, hsa-miR-365a-3p, hsa-miR-377-3p, hsa-miR-379-3p, hsa-miR-380-3p, hsa-miR-411-3p,
hsa-miR-4253, hsa-miR-4271, hsa-miR-4327, hsa-miR-491-3p, hsa-miR-495-3p, hsa-miR-513a-3p, hsa-miR-526b-3p, hsa-miR-532-3p, hsa-miR-545-3p, hsa-miR-570-3p, hsa-miR-578, hsa-miR-601, hsa-miR-612, hsa-miR-640, hsa-miR-643, hsa-miR-92a-2-5p
